STAT3 (signal transducer and activator of transcription 3)
Homo sapiens, LncTarD

Positively regulated targets (20):
- AC093818.1: Gastric cancer, transcriptional regulation, cell invasion(+);cell migration(+);cell metastasis(+); PMID 31988283
- BICDL3P (BICD family like 3, pseudogene): Epithelial ovarian cancer, transcriptional regulation, cell growth(+);cell migration(+);cell invasion(+); PMID 31568657
- CASC11 (cancer susceptibility 11): Hepatocellular carcinoma, interact with protein, cell migration(+);cell invasion(+);epithelial to mesenchymal transition(+);PI3K/AKT signaling pathway(+); PMID 30503497
- CASC9 (cancer susceptibility 9): Malignant glioma, transcriptional regulation, tumor growth(+);tumorigenesis(+); PMID 30270508
- DUXAP8 (double homeobox A pseudogene 8): Colorectal cancer, cell proliferation(+);cell migration(+);cell invasion(+);apoptosis process(-); PMID 31364111
- HAGLR (HOXD antisense growth-associated long non-coding RNA): Liver cancer, transcriptional regulation, cell metastasis(+); PMID 28810927
- HAGLROS (HAGLR opposite strand lncRNA): Gastric cancer, transcriptional regulation, tumor malignant transformation(+);cell autophagy(-); PMID 29329543
- HNF1A-AS1 (HNF1A antisense RNA 1): Oral squamous cell carcinoma, transcriptional regulation, cancer progression(+);Notch signaling pathway(+); PMID 30404566
- HOTAIR (HOX transcript antisense RNA): Lung cancer, transcriptional regulation, epithelial to mesenchymal transition(+); Colon cancer, cell invasion(-);apoptosis process(+); PMID 25447409, 31953926
- IGF2-AS (IGF2 antisense RNA): Hepatitis C, HCV replication(+); PMID 26328522
- LINC00165 (long independently transcribed non-coding RNA 165): Gastric cancer, transcriptional regulation, epithelial to mesenchymal transition(+);cancer progression(+); PMID 30448060
- LINC00668 (long independently transcribed non-coding RNA 668): Non-small cell lung cancer, transcriptional regulation, cell proliferation(+);cell invasion(+);cell migration(+);apoptosis process(-); PMID 31150989
- LINC02349 (long independently transcribed non-coding RNA 2349): Osteogenic differentiation, transcriptional regulation, cell differentiation(+); PMID 32346990
- LUCAT1 (lung cancer associated transcript 1): Hepatoblastoma, transcriptional regulation, cell proliferation(+);cell migration(+);cell invasion(+); PMID 30479162
- MIR155HG (MIR155 host gene): Glioblastoma, transcriptional regulation, cell growth(+); PMID 30898167
- RN7SK (RNA component of 7SK nuclear ribonucleoprotein): Hepatitis C, HCV replication(+); PMID 26328522
- SNHG17 (small nucleolar RNA host gene 17): Melanoma, transcriptional regulation, cell proliferation(+);cell metastasis(+);cell invasion(+);PI3K/AKT signaling pathway(+); Melanoma, interact with protein, cell proliferation(-);apoptosis process(+);cell migration(-);cell invasion(-);PI3K/AKT signaling pathway(+);; PMID 31599425
- TINCR (TINCR ubiquitin domain containing): Breast cancer, transcriptional regulation, tumorigenesis(+);prognosis(-);tumor growth(+); PMID 33446634
- TNK2-AS1 (TNK2 antisense RNA 1): Non-small cell lung cancer, transcriptional regulation, angiogenesis(+); PMID 30454892
- WSPAR (Wnt signaling pathway activating non-coding RNA): Hepatocellular carcinoma, transcriptional regulation, cell invasion(+);epithelial to mesenchymal transition(+); PMID 26452542

Targets reported both ways (1):
- MEG3 (maternally expressed 3): Chronic myeloid leukemia, phosphorylated, JAK/STAT signaling pathway(+);cell proliferation(+);apoptosis process(-); Cardiac hypertrophy, transcriptional regulation, cardiac hypertrophy(+); PMID 30072211, 30679521
